ZNF232 (zinc finger protein 232)
Homo sapiens, ChEA3 tissue library, muscle

Content: genes co-expressed with the factor in samples of this tissue

Co-expressed genes (300):
CWC15, ZNF174, SYNJ2BP-COX16, MRPL36, GPS2, PSMD7, SNAPC5, IK, MRPL46, ZDHHC4, RAB28P5, MISFA, UCHL3, KDM8, RP13-512J5.1, PAIP2, POLR1H, SMIM26, METTL17, RP11-108M9.5, POLDIP2, RP11-756A22.7, TTC36, GPN1, GLUD1P2,
MDP1, MRPS2, TSSK1A, AP003419.11, THTPA, NKX6-2, OR8T1P, INTS12, RP11-104G3.2, MBLAC1, KCNE2, RP11-505K9.4, NUPR2, ACOT6, RP11-464D20.2, RP11-195F19.5, MYG1, EEF2KMT, MANEAL, C16orf46, RP11-795F19.5, RP11-96L14.7, INHCAP, ABHD16A, SERGEF,
RP11-213G2.1, RP11-702H23.2, OR7E38P, TMEM265, LMO7DN, TSTD3P, C14orf93, SMIM2, AC131097.4, TEX12, MRLN, MT1X, ACR, NOL12, NUDT7, PPP1R2, RP11-27I1.4, CHMP4A, RP11-204M4.2, HSD3B1, E2F4, PGBD4P3, TDH, PIK3R6, SRP54-AS1,
ULK4P2, TPTE2P5, RNF2P1, DCP1A, NME2P1, NCBP2L, UBE2L3, EEF1DP2, SFTA2, FKBP4, GCSHP3, AP002884.2, CAPN3, TCP10L, TZMP1, SIGLEC6, MUC22, GPR146, HSFY2, RP11-322E11.6, GFER, RP11-496H1.1, RP5-937E21.8, AC144568.4, RP11-43F13.1,
GLUD1P6, OOSP1, RP11-343C2.9, PIGBOS1, RP11-346J10.2, RP11-262H14.11, CTD-2285G11.1, TRGV3, DEFB131A, RP11-1221G12.2, RNASE7, SIGLEC22P, RP11-1223D19.2, RP11-73B2.6, CPLX3, RP4-614O4.11, SPDYE18, AC025263.3, REG3A, PSPC1P1, UOX, FAM25BP, C11orf97, RPL23AP74, RNASE2,
GOLGA8M, MRPL35P3, RP11-553K23.2, TCL1B, PTMAP4, FAM25A, TMEM247, CEACAM20, HLA-DRB6, GS1-600G8.4, RP11-15B24.3, RP11-343C2.7, LMAN1L, GLUD1P3, ENPP7P3, RP3-465N24.5, PPP1R2P1, FAM187B2P, PTCHD3P1, NINJ2, CYP4F25P, XX-FW81066F1.2, IGHE, CTC-479C5.6, TRDC,
GABARAP, CYP4A26P, RP11-322N21.2, SAA2-SAA4, CTD-2666L21.1, OR5H5P, MS4A15, AC004381.8, RP3-370M22.8, RP11-81A22.5, GIMD1, RP11-382B18.5, RP11-433C9.3, CYP4F2, HNRNPCP2, RP11-134G8.6, OR5BK1P, RP11-586K12.13, C3orf85, KRTAP5-2, RNF186, CALHM6, SRD5A2, RP11-131M6.1, PRSS2,
AC010547.9, AGAP10P, CLEC20A, ZNF969P, HCG22, RPL23AP65, CSPG4P3Y, WHR1B, NSFL1C, CSPG4P4Y, VMA12, HOXA6, RP11-402G3.5, ANTXRLP1, RP11-746M1.8, CTD-2547E10.6, AC093063.2, PDZK1P1, AC243587.1, HMGN2P5, RP11-166N6.3, TMEM139, CTD-2313N18.7, AC005255.5, VPS11,
TIRAP, PINK1, PFN1P3, IMPA1P1, RP11-403I13.4, AC003958.1, KRT41P, SULT1A3, ZNF593, XXBAC-BPG32J3.20, GJB4, MED11, AC009120.3, RNY4P13, AK1, TPTE2P3, TRIM26BP, RPS21P4, YTHDF3, OR4N2, AC005779.2, ANTXRL, RP11-403P17.5, CHST4, OR7E101P,
BP-2171C21.2, RP11-113K21.3, AC016582.2, RP11-303G3.6, SPTLC1P1, RP11-50E11.2, ZNF22, ATXN3L, DEFB109B, RP11-529I21.2, TMEM61, PRSS51, RP11-69H7.2, ANKRD62P1, AC090958.5, AGAP7P, XXBAC-BPG181B23.6, RP4-803A2.2, NRN1L, RCC1L, RP11-369J21.13, RP11-1223D19.1, THAP3, UGT2B7, RP11-84A14.6,
OR5BT1P, LILRA3, HCG27, FRG2KP, RP13-644M16.4, FAM74A3, C20orf204, BMS1, RP11-848G14.2, RP11-508N22.9, RP11-844P9.2, RP11-294C11.9, TRGV4, PPP1R2P2, MIPEPP3, AC090774.2, RP11-77K12.5, CSPG4P5, PARP4P3, EMC9, RP11-402G3.3, GRAMD4P2, LGALS13, SNX18P26, DEFB109D,
RP11-486O13.5, RAB40AL, GCSHP5, CENPBD1P, AP4B1, RP11-672F9.1, AGAP12P, RP11-403I13.9, RBFA, ALPI, RPSAP41, RP11-106M3.2, LINC00674, CELF6, ESRRAP2, IFITM4P, MED4, RP11-475I24.9, ACMSD, PFN1P4, ALPP, RP11-697N18.3, RP11-335G20.7, AGAP13P, OR4A40P
